Organism: Gallus gallus
Source: Gene Ontology annotations
Aspect: molecular function
Evidence codes: IBA biological aspect of ancestor; IDA direct assay; IEA electronic annotation; ISS sequence or structural similarity

Genes annotated directly (4):
- CA10 (carbonic anhydrase 10): enables, IEA
- CA2 (carbonic anhydrase 2): enables, IDA (occurs in blood; happens during embryo development) PMID:20472102; IEA; ISS; IBA
- CA3A (carbonic anhydrase 3A): enables, IDA (occurs in muscle of leg) PMID:22118568; IEA; IBA
- CA8 (carbonic anhydrase 8): enables, IEA

Genes annotated directly: enables, IEA; IBA (10):
CA12, CA13, CA14, CA15L, CA3, CA4, CA5A, CA6, CA7, CA9

GO term: carbonate dehydratase activity
Catalysis of the reaction: hydrogencarbonate + H+ = CO2 + H2O.
Identifier: GO:0004089
Synonyms: carbonic anhydrase activity
Parent terms: is a hydro-lyase activity
